Organism: Homo sapiens
Source: DrugCentral

Targets (118):
- RIOK1 (RIO kinase 1): pKd 6.09; kinase
- PIM1 (Pim-1 proto-oncogene, serine/threonine kinase): pKd 7.3; kinase
- SGK3 (serum/glucocorticoid regulated kinase family member 3): pKd 5.85; kinase
- MINK1 (misshapen like kinase 1): pKd 6.51; kinase
- HIPK1 (homeodomain interacting protein kinase 1): pKd 6.64; kinase
- CDK16 (cyclin dependent kinase 16): pKd 5.59; kinase
- STK10 (serine/threonine kinase 10): pKd 6.55; kinase
- CAMK2G (calcium/calmodulin dependent protein kinase II gamma): pKd 5.11; kinase
- STK11 (serine/threonine kinase 11): pKd 5.23; kinase
- PRKCG (protein kinase C gamma): pIC50 6.52; kinase
- CAMK1D (calcium/calmodulin dependent protein kinase ID): pKd 5.59; kinase
- HIPK3 (homeodomain interacting protein kinase 3): pKd 7.11; kinase
- PIM3 (Pim-3 proto-oncogene, serine/threonine kinase): pKd 7.92; kinase
- MAP4K3 (mitogen-activated protein kinase kinase kinase kinase 3): pKd 5.08; kinase
- TAOK2 (TAO kinase 2): pKd 5.41; kinase
- MAP3K19 (mitogen-activated protein kinase kinase kinase 19): pKd 7.32; kinase
- MAP2K5 (mitogen-activated protein kinase kinase 5): pKd 5.96; kinase
- LATS1 (large tumor suppressor kinase 1): pKd 5.59; kinase
- CIT (citron rho-interacting serine/threonine kinase): pKd 5.85; kinase
- PDPK1 (3-phosphoinositide dependent protein kinase 1): pKd 6.15; kinase
- DYRK1B (dual specificity tyrosine phosphorylation regulated kinase 1B): pKd 5.27; kinase
- TNIK (TRAF2 and NCK interacting kinase): pKd 5.24; kinase
- CAMK2B (calcium/calmodulin dependent protein kinase II beta): pIC50 5.21; kinase
- PRKCQ (protein kinase C theta): pKd 8.6; kinase
- AURKC (aurora kinase C): pKd 5.52; kinase
- MAP4K1 (mitogen-activated protein kinase kinase kinase kinase 1): pKd 5.59; kinase
- CAMKK2 (calcium/calmodulin dependent protein kinase kinase 2): pKd 5.96; kinase
- CLK1 (CDC like kinase 1): pKd 6.04; kinase
- DYRK1A (dual specificity tyrosine phosphorylation regulated kinase 1A): pKd 6.6; kinase
- LATS2 (large tumor suppressor kinase 2): pKd 6.19; kinase
- MAP2K4 (mitogen-activated protein kinase kinase 4): pKd 6.03; kinase
- CDK4 (cyclin dependent kinase 4): pKd 6.55; kinase
- RPS6KA4 (ribosomal protein S6 kinase A4): pKd 5.21; kinase
- CAMK2A (calcium/calmodulin dependent protein kinase II alpha): pKd 5.35; kinase
- PIM2 (Pim-2 proto-oncogene, serine/threonine kinase): pKd 6.89; kinase
- DAPK2 (death associated protein kinase 2): pKd 5.59; kinase
- RPS6KA2 (ribosomal protein S6 kinase A2): pKd 6.55; kinase
- PDGFRB (platelet derived growth factor receptor beta): pKd 5.15; kinase
- AKT3 (AKT serine/threonine kinase 3): pKd 5.85; kinase
- CHEK2 (checkpoint kinase 2): pKd 5.43; kinase
- MYLK (myosin light chain kinase): pKd 6.54; kinase
- CSNK2A1 (casein kinase 2 alpha 1): pKd 5.44; kinase
- SRPK2 (SRSF protein kinase 2): pKd 5.96; kinase
- SRPK1 (SRSF protein kinase 1): pKd 5.92; kinase
- PIP5K1C (phosphatidylinositol-4-phosphate 5-kinase type 1 gamma): pKd 6.29; kinase
- MARK2 (microtubule affinity regulating kinase 2): pKd 5.64; kinase
- LCK (LCK proto-oncogene, Src family tyrosine kinase): pKd 5.89; kinase
- CDKL5 (cyclin dependent kinase like 5): pKd 5.39; kinase
- PHKG1 (phosphorylase kinase catalytic subunit gamma 1): pKd 5.57; kinase
- NUAK1 (NUAK family kinase 1): pKd 5.74; kinase
- AKT2 (AKT serine/threonine kinase 2): pKd 5.06; kinase
- GRK4 (G protein-coupled receptor kinase 4): pKd 6.23; kinase
- PIP5K1A (phosphatidylinositol-4-phosphate 5-kinase type 1 alpha): pKd 6.16; kinase
- CSNK2A2 (casein kinase 2 alpha 2): pKd 5.47; kinase
- TLK1 (tousled like kinase 1): pKd 5.68; kinase
- MAP4K2 (mitogen-activated protein kinase kinase kinase kinase 2): pKd 6.54; kinase
- MAP4K5 (mitogen-activated protein kinase kinase kinase kinase 5): pKd 5.08; kinase
- PRP4K (pre-mRNA processing factor kinase PRP4K): pKd 5.8; kinase
- STK4 (serine/threonine kinase 4): pKd 6.66; kinase
- GRK1 (G protein-coupled receptor kinase 1): pKd 6.1; kinase
- GRK7 (G protein-coupled receptor kinase 7): pKd 6.51; kinase
- MAP3K3 (mitogen-activated protein kinase kinase kinase 3): pKd 6.77; kinase
- PLK4 (polo like kinase 4): pKd 6.43; kinase
- PRKG2 (protein kinase cGMP-dependent 2): pKd 5.51; kinase
- SRPK3 (SRSF protein kinase 3): pKd 5.8; kinase
- PRKACB (protein kinase cAMP-activated catalytic subunit beta): pKd 5.49; kinase
- TBK1 (TANK binding kinase 1): pKd 6.01; kinase
- CILK1 (ciliogenesis associated kinase 1): pKd 6.62; kinase
- FGFR1 (fibroblast growth factor receptor 1): pKd 5.29; kinase
- PIP4K2B (phosphatidylinositol-5-phosphate 4-kinase type 2 beta): pKd 6.08; kinase
- CLK2 (CDC like kinase 2): pKd 6.38; kinase
- MAP2K6 (mitogen-activated protein kinase kinase 6): pKd 5.41; kinase
- DMPK (DM1 protein kinase): pKd 6.55; kinase
- CDK7 (cyclin dependent kinase 7): pKd 5.77; kinase
- RPS6KA1 (ribosomal protein S6 kinase A1): pKd 6.4; kinase
- RPS6KA6 (ribosomal protein S6 kinase A6): pKd 5.64; kinase
- RPS6KB1 (ribosomal protein S6 kinase B1): pKd 6.68; kinase
- GAK (cyclin G associated kinase): pKd 5.96; kinase
- HCK (HCK proto-oncogene, Src family tyrosine kinase): pKd 5.55; kinase
- PRKACA (protein kinase cAMP-activated catalytic subunit alpha): pKd 5.27; kinase
- PRKCB (protein kinase C beta): pIC50 8.33; kinase
- AAK1 (AP2 associated kinase 1): pKd 6.05; kinase
- TAOK1 (TAO kinase 1): pKd 5.74; kinase
- CLK4 (CDC like kinase 4): pKd 5.72; kinase
- CAMK2D (calcium/calmodulin dependent protein kinase II delta): pKd 5.34; kinase
- PRKD2 (protein kinase D2): pKd 6.05; kinase
- PRKCA (protein kinase C alpha): pIC50 6.44; kinase
- FLT3 (fms related receptor tyrosine kinase 3): pKd 6.89; kinase
- ROS1 (ROS proto-oncogene 1, receptor tyrosine kinase): pKd 5.24; kinase
- RPS6KA5 (ribosomal protein S6 kinase A5): pKd 5.89; kinase
- PRKCE (protein kinase C epsilon): pKd 7.96; kinase
- MAP3K2 (mitogen-activated protein kinase kinase kinase 2): pKd 6.15; kinase
- HIPK2 (homeodomain interacting protein kinase 2): pKd 6.85; kinase
- TAOK3 (TAO kinase 3): pKd 7.01; kinase
- GSK3B (glycogen synthase kinase 3 beta): pKd 5.59; kinase
- PKN1 (protein kinase N1): pKd 6.46; kinase
- PRKCI (protein kinase C iota): pKd 5.85; kinase
- MAPK15 (mitogen-activated protein kinase 15): pKd 7.06; kinase
- PRKCH (protein kinase C eta): pKd 5.74; kinase
- PRKCD (protein kinase C delta): pKd 8.44; kinase
- PKN2 (protein kinase N2): pKd 5.82; kinase
- RPS6KA3 (ribosomal protein S6 kinase A3): pKd 5.66; kinase
- STK3 (serine/threonine kinase 3): pKd 6.02; kinase
- DAPK3 (death associated protein kinase 3): pKd 5.89; kinase
- DAPK1 (death associated protein kinase 1): pKd 6.01; kinase
- KIT (KIT proto-oncogene, receptor tyrosine kinase): pKd 6.42; kinase
- MKNK1 (MAPK interacting serine/threonine kinase 1): pKd 5.15; kinase
- NUAK2 (NUAK family kinase 2): pKd 6.49; kinase
- SLK (STE20 like kinase): pKd 6.4; kinase
- BMP2K (BMP2 inducible kinase): pKd 6.37; kinase
- CAMKK1 (calcium/calmodulin dependent protein kinase kinase 1): pKd 5.82; kinase
- RIOK3 (RIO kinase 3): pKd 6.19; kinase
- LRRK2 (leucine rich repeat kinase 2): pKd 5.01; kinase
- MAP3K9 (mitogen-activated protein kinase kinase kinase 9): pKd 5.85; kinase
- EGFR (epidermal growth factor receptor): pKd 5.29; kinase
- CHEK1 (checkpoint kinase 1): pKd 6.27; kinase
- JAK3 (Janus kinase 3): pKd 6.38; kinase
- STK33 (serine/threonine kinase 33): pKd 5.59; kinase

Compound: ruboxistaurin
